Organism: Mus musculus
Source: miEAA, GO Annotations indirect mature

microRNAs (68):
- mmu-miR-105
- mmu-miR-124-3p
- mmu-miR-1264-3p
- mmu-miR-129-5p
- mmu-miR-1306-5p
- mmu-miR-149-5p
- mmu-miR-150-5p
- mmu-miR-181a-5p
- mmu-miR-199a-3p
- mmu-miR-199b-3p
- mmu-miR-26a-5p
- mmu-miR-291a-3p
- mmu-miR-294-3p
- mmu-miR-295-3p
- mmu-miR-297a-5p
- mmu-miR-297b-3p
- mmu-miR-297b-5p
- mmu-miR-297c-5p
- mmu-miR-301b-3p
- mmu-miR-302a-3p
- mmu-miR-302b-3p
- mmu-miR-302d-3p
- mmu-miR-30e-5p
- mmu-miR-3100-3p
- mmu-miR-3110-5p
- mmu-miR-324-3p
- mmu-miR-329-3p
- mmu-miR-335-3p
- mmu-miR-340-5p
- mmu-miR-342-3p
- mmu-miR-344d-3p
- mmu-miR-344e-3p
- mmu-miR-362-3p
- mmu-miR-377-3p
- mmu-miR-410-3p
- mmu-miR-425-5p
- mmu-miR-448-3p
- mmu-miR-466a-3p
- mmu-miR-466d-3p
- mmu-miR-466d-5p
- mmu-miR-466e-3p
- mmu-miR-466h-5p
- mmu-miR-466i-3p
- mmu-miR-466i-5p
- mmu-miR-466j
- mmu-miR-466k
- mmu-miR-466l-3p
- mmu-miR-466l-5p
- mmu-miR-466m-5p
- mmu-miR-466n-3p
- mmu-miR-466n-5p
- mmu-miR-467g
- mmu-miR-471-3p
- mmu-miR-488-3p
- mmu-miR-511-3p
- mmu-miR-5125
- mmu-miR-5127
- mmu-miR-542-3p
- mmu-miR-547-3p
- mmu-miR-669i
- mmu-miR-669j
- mmu-miR-669m-3p
- mmu-miR-669m-5p
- mmu-miR-743a-3p
- mmu-miR-743b-3p
- mmu-miR-760-5p
- mmu-miR-7b-5p
- mmu-miR-9-5p

microRNA set: L-glutamate import across plasma membrane (GO:0098712)
